microRNA set: submandibular salivary gland formation (GO:0060661)
Species: Mus musculus
Database: miEAA, GO Annotations indirect mature

microRNAs (7):
mmu-miR-17-5p mmu-miR-185-5p mmu-miR-1943-5p mmu-miR-20a-5p mmu-miR-31-5p mmu-miR-3473a mmu-miR-882
